Gene list: RUNDC3A
Species: Homo sapiens
Database: Enrichr library BioPlex 2017
Set type: proteins that physically interact with the named protein or belong to its complex
Resource: http://bioplex.hms.harvard.edu/

Genes (20):
AAK1, AP1B1, AP2A1, AP2A2, AP2B1, AP2M1, AP2S1, BMP2K, CCDC186, CLIP1, EPDR1, EPS15, EPS15L1, GMNN, ITSN1, NECAP2, POLR1E, RALBP1, REPS1, RUNDC3B
